positive regulation of dendritic spine development (GO:0060999)
Homo sapiens, miEAA, GO Annotations indirect mature

microRNAs (294):
hsa-miR-1910-3p, hsa-miR-575, hsa-miR-100-5p, hsa-miR-93-5p, hsa-miR-30c-5p, hsa-miR-200b-3p, hsa-miR-3190-3p, hsa-miR-4446-3p, hsa-let-7b-5p, hsa-miR-149-3p, hsa-miR-6833-3p, hsa-miR-6832-5p, hsa-miR-6077, hsa-miR-328-5p, hsa-miR-3666, hsa-miR-19a-3p, hsa-miR-4732-5p, hsa-miR-6781-5p, hsa-miR-5698, hsa-miR-612, hsa-miR-302f, hsa-miR-519c-3p, hsa-miR-4724-5p, hsa-miR-4723-5p, hsa-miR-4694-3p,
hsa-miR-6126, hsa-miR-345-5p, hsa-miR-6798-5p, hsa-miR-1908-5p, hsa-miR-576-5p, hsa-miR-3065-3p, hsa-miR-34c-5p, hsa-miR-5004-3p, hsa-miR-6838-5p, hsa-miR-3127-3p, hsa-miR-4999-3p, hsa-miR-6795-5p, hsa-miR-562, hsa-miR-3202, hsa-miR-567, hsa-miR-429, hsa-miR-3152-5p, hsa-miR-6781-3p, hsa-miR-762, hsa-miR-26a-5p, hsa-miR-1911-5p, hsa-miR-3978, hsa-miR-4434, hsa-miR-185-3p, hsa-miR-196a-5p,
hsa-miR-3064-5p, hsa-miR-6738-5p, hsa-miR-4698, hsa-miR-363-3p, hsa-miR-374a-5p, hsa-miR-3148, hsa-miR-5787, hsa-miR-484, hsa-miR-2681-3p, hsa-miR-548au-3p, hsa-miR-3187-5p, hsa-miR-1238-3p, hsa-miR-6813-5p, hsa-miR-634, hsa-miR-4731-5p, hsa-miR-15b-5p, hsa-miR-298, hsa-miR-423-5p, hsa-miR-552-3p, hsa-miR-103a-3p, hsa-miR-519d-3p, hsa-miR-16-5p, hsa-miR-940, hsa-miR-519a-3p, hsa-miR-6819-3p,
hsa-miR-128-2-5p, hsa-miR-4505, hsa-miR-548an, hsa-miR-670-3p, hsa-miR-6513-3p, hsa-miR-200c-3p, hsa-miR-6878-5p, hsa-miR-4480, hsa-miR-432-5p, hsa-miR-4635, hsa-miR-3123, hsa-miR-485-5p, hsa-miR-1914-3p, hsa-miR-4786-5p, hsa-miR-1252-5p, hsa-miR-1287-3p, hsa-miR-1183, hsa-miR-3652, hsa-miR-4498, hsa-miR-6884-5p, hsa-miR-5194, hsa-miR-519b-3p, hsa-miR-6877-3p, hsa-miR-4700-3p, hsa-miR-128-1-5p,
hsa-miR-563, hsa-miR-935, hsa-miR-6883-5p, hsa-miR-4705, hsa-miR-129-5p, hsa-miR-3659, hsa-miR-140-3p, hsa-miR-19b-3p, hsa-miR-548aw, hsa-miR-302b-5p, hsa-miR-367-3p, hsa-miR-8084, hsa-miR-7114-5p, hsa-miR-6832-3p, hsa-miR-548e-5p, hsa-miR-6825-5p, hsa-miR-199a-3p, hsa-miR-4662a-5p, hsa-miR-4799-5p, hsa-miR-4713-5p, hsa-miR-6870-5p, hsa-miR-7847-3p, hsa-miR-4768-3p, hsa-miR-3935, hsa-miR-5088-5p,
hsa-miR-20b-5p, hsa-miR-3194-5p, hsa-miR-4658, hsa-miR-6756-3p, hsa-miR-4328, hsa-miR-4430, hsa-miR-32-5p, hsa-miR-513a-3p, hsa-miR-605-3p, hsa-miR-3613-3p, hsa-miR-4306, hsa-miR-3925-5p, hsa-miR-6785-5p, hsa-miR-3943, hsa-miR-6504-5p, hsa-miR-6511a-5p, hsa-miR-6851-5p, hsa-miR-6768-3p, hsa-miR-25-3p, hsa-miR-4516, hsa-miR-335-5p, hsa-miR-301a-3p, hsa-miR-4657, hsa-miR-8485, hsa-miR-655-3p,
hsa-miR-454-3p, hsa-miR-6864-5p, hsa-miR-92a-3p, hsa-miR-219b-3p, hsa-miR-891a-3p, hsa-miR-4768-5p, hsa-miR-106b-5p, hsa-miR-4668-5p, hsa-miR-5693, hsa-miR-6809-3p, hsa-miR-29a-3p, hsa-miR-106a-5p, hsa-miR-4295, hsa-miR-561-3p, hsa-miR-185-5p, hsa-miR-4644, hsa-miR-548aj-5p, hsa-miR-5047, hsa-miR-4728-5p, hsa-miR-6134, hsa-miR-5088-3p, hsa-miR-4743-5p, hsa-miR-192-5p, hsa-miR-1468-3p, hsa-miR-6732-5p,
hsa-miR-6790-5p, hsa-miR-29b-3p, hsa-miR-1252-3p, hsa-miR-23b-3p, hsa-miR-595, hsa-miR-4534, hsa-miR-130b-3p, hsa-miR-377-3p, hsa-miR-548g-5p, hsa-miR-31-3p, hsa-miR-624-5p, hsa-miR-665, hsa-miR-377-5p, hsa-miR-548x-5p, hsa-miR-6887-5p, hsa-miR-922, hsa-miR-769-5p, hsa-miR-2682-3p, hsa-miR-1285-3p, hsa-miR-4802-5p, hsa-miR-548c-3p, hsa-miR-205-5p, hsa-miR-6885-5p, hsa-miR-3609, hsa-miR-302d-5p,
hsa-miR-376a-2-5p, hsa-miR-5703, hsa-miR-4690-3p, hsa-miR-4491, hsa-miR-92b-3p, hsa-miR-183-5p, hsa-miR-5001-5p, hsa-miR-4533, hsa-miR-221-3p, hsa-miR-3158-3p, hsa-miR-7111-5p, hsa-miR-4280, hsa-miR-3688-5p, hsa-miR-130a-3p, hsa-miR-637, hsa-miR-101-3p, hsa-miR-4676-5p, hsa-miR-6860, hsa-miR-7974, hsa-miR-215-5p, hsa-miR-3606-3p, hsa-miR-497-5p, hsa-miR-1301-3p, hsa-miR-4722-5p, hsa-miR-6840-3p,
hsa-miR-299-3p, hsa-miR-526b-3p, hsa-miR-6817-3p, hsa-miR-6734-5p, hsa-miR-570-3p, hsa-miR-6893-5p, hsa-miR-20a-5p, hsa-miR-124-3p, hsa-miR-1251-3p, hsa-miR-7109-5p, hsa-miR-8082, hsa-miR-5685, hsa-miR-513c-3p, hsa-miR-5582-3p, hsa-miR-574-5p, hsa-miR-449b-5p, hsa-miR-5189-5p, hsa-miR-155-5p, hsa-miR-629-3p, hsa-let-7e-5p, hsa-miR-29c-3p, hsa-miR-195-5p, hsa-miR-374c-5p, hsa-miR-4263, hsa-miR-3714,
hsa-miR-548ah-5p, hsa-miR-4796-3p, hsa-miR-6873-3p, hsa-miR-3184-5p, hsa-miR-7110-3p, hsa-miR-424-5p, hsa-miR-34a-5p, hsa-miR-331-3p, hsa-miR-342-3p, hsa-miR-6085, hsa-miR-380-5p, hsa-miR-8089, hsa-miR-6836-3p, hsa-miR-199a-5p, hsa-miR-6880-5p, hsa-miR-6826-3p, hsa-miR-6734-3p, hsa-miR-297, hsa-miR-125a-3p, hsa-miR-223-5p, hsa-miR-6858-3p, hsa-miR-107, hsa-miR-548f-5p, hsa-miR-320a-3p, hsa-miR-7-5p,
hsa-miR-17-5p, hsa-miR-3689d, hsa-miR-6833-5p, hsa-miR-3175, hsa-miR-6808-5p, hsa-miR-6842-3p, hsa-miR-7850-5p, hsa-miR-449a, hsa-miR-5000-5p, hsa-miR-21-5p, hsa-miR-224-5p, hsa-miR-3646, hsa-miR-15a-5p, hsa-miR-4492, hsa-miR-6124, hsa-miR-301b-3p, hsa-miR-142-5p, hsa-miR-7156-3p, hsa-miR-5590-3p
